# Woolly hair, congenital

Organism: Homo sapiens
Source: DisGeNET, curated associations
Class: Congenital Abnormality

Associated genes (5):
- LIPH (lipase H): score 0.50; CTD, ORPHANET; 2 papers
- LPAR6 (lysophosphatidic acid receptor 6): score 0.30; ORPHANET; 1 papers
- KRT71 (keratin 71): score 0.30; ORPHANET; 1 papers
- KRT74 (keratin 74): score 0.30; ORPHANET; 2 papers
- KRT25 (keratin 25): score 0.30; ORPHANET; 1 papers

UMLS: C0345427
